# 2,5,7,8-tetramethyl-2R-(4R,8R,12-trimethyltridecyl)chroman-6-yloxy acetic acid

Organism: Homo sapiens
Source: Harmonizome dataset CTD Gene-Chemical Interactions
Set type: chemical
Association: gene-chemical associations by manual literature curation
Measurement: association by literature curation

Genes (18):
ABL1, BAX, BCL2, CASP8, CASP9, FAS, KDR, MAPK8, MAPK9, MMP2, NME1, PMAIP1, PTK2, TIMP2, TNFRSF10B, TP73, VEGFA, YAP1

Link: http://ctdbase.org/detail.go?type=chem&acc=C488288
